Disease: Global Amnesia
Species: Homo sapiens
Database: DisGeNET, all sources
UMLS: C0262497
Class: Mental or Behavioral Dysfunction

Score 0.3 or more (17):
APP AVP CSF2 GNAI1 GNAI3 GRP IL1A IL2 IL6 NGF PDYN POMC PREP TAC1 TRH SIGMAR1 HRH3
